Organism: Homo sapiens
Source: Enrichr library Orphanet Augmented 2021
Set type: genes associated with a disease
Resource: http://www.orphadata.org/

Genes (101):
ILF2 KHDRBS1 NCAPG2 SPAG5 TRAIP RANBP1 IPO9 GART TEDC2 CCT3 SAE1 HNRNPK AHCY EIF3B SF3B3 NONO SF3B2 TIMELESS CDC45 RFWD3 ALDH18A1 CCT7 SERBP1 ACTL6A HNRNPAB
MIS18A CSE1L RBBP7 PPIA RAN CDCA5 PTBP1 DTL SF3A3 NCAPH XPO5 FANCI KPNB1 RBMX RCC2 ZWINT DHX9 CDC25A TUBB SMARCC1 STIP1 XRCC6 SHMT2 EEF1A1 MCM7
RPL4 CAPRIN1 PFAS CDCA8 KPNA2 NUP205 UBAP2L RPLP0 LMNB2 KIFC1 HSP90AB1 HNRNPR SUPT16H MCM4 PRMT5 NPM1 CPSF3 ILF3 NOP56 CHD4 KIF2C CENPO HASPIN TUBA1B SSRP1
NUP188 RPL6 IMPDH2 MCM3 KIF20A HNRNPA1 PPM1G DHX15 SNRNP200 EEF1G NCAPD2 SET HNRNPC RACK1 CBX2 KIF4A RCC1 HNRNPL PA2G4 AURKB NDC1 CCT8 EFTUD2 SNRPA MCM2
KIF11

Gene list: Macrocephaly-intellectual disability-left ventricular non compaction syndrome ORPHA:466791
